Organism: Drosophila melanogaster
Source: Alliance of Genome Resources disease annotations
Evidence codes: IEA electronic annotation

Associated genes (1):
- CG8197 (uncharacterized protein): implicated via orthology, IEA based on NLRP12 (Hsa)

Disease: familial cold autoinflammatory syndrome 2
A familial cold autoinflammatory syndrome characterized by autosomal dominant inheritance that has material basis in heterozygous mutation in the NLRP12 gene on chromosome 19q13.
Identifier: DOID:0090063
Synonyms: FCAS2; NLRP12-associated hereditary periodic fever syndrome; NLRP12-related condition
Parent terms: is a autosomal dominant disease; is a familial cold autoinflammatory syndrome
